Organism: Homo sapiens
Source: Harmonizome dataset GO Biological Process Annotations 2015
Set type: biological process

Genes (26):
DSTN, MICAL2, STMND1, KIF2B, AQP2, VPS4B, GAK, STMN1, CFL2, HSPA8, CFL1, KIF24, SYNJ1, KIF18A, MICAL3, STMN4, KIF2C, MICAL1, KIF2A, VIL1, DNAJC6, VPS4A, KIF19, STMN3, KIF18B,
KIF14

Set: protein depolymerization
The process in which protein polymers, compounds composed of a large number of component monomers, are broken down. Depolymerization occurs by the successive removal of monomers from an existing poly- or oligomeric protein. (Gene Ontology, GO_0051261)
Link: http://amigo.geneontology.org/amigo/term/GO:0051261
